glycerophospholipid catabolic process
Arabidopsis thaliana, Gene Ontology annotations

The chemical reactions and pathways resulting in the breakdown of glycerophospholipids, any derivative of glycerophosphate that contains at least one O-acyl, O-alkyl, or O-alkenyl group attached to the glycerol residue.

Identifier: GO:0046475
Synonyms: glycerophospholipid breakdown; glycerophospholipid catabolism; glycerophospholipid degradation; phosphoglyceride catabolic process; phosphoglyceride catabolism
Parent terms: is a glycerophospholipid metabolic process; is a phospholipid catabolic process; is a glycerolipid catabolic process
Aspect: biological process
Evidence codes: IBA biological aspect of ancestor

Genes annotated directly (3):
- GDPD2 (PLC-like phosphodiesterases superfamily protein): involved in, IBA
- GDPD3 (PLC-like phosphodiesterases superfamily protein): involved in, IBA
- SRG3 (senescence-related gene 3): involved in, IBA
